# SATB1 (SATB homeobox 1)

Organism: Homo sapiens
Source: ChEA3 tissue library, innate immunity
Content: genes co-expressed with the factor in samples of this tissue

Co-expressed genes (300):
RBM33, SETD5, PHF2, SETD2, GRIP1, BOD1L1, POGZ, SRRM1, UBN2, ARHGAP32, PDE4D, ZNF292, TTBK2, POU2F1, ZBTB18, MTA1, KAT6B, DYRK1A, CHD7, PNISR, PRRC2B, SLC25A36, ANKRD11, FAM193A, WDR27,
NKTR, RSBN1, LRRC37BP1, ZMYM2, ANKRD12, ZNF445, ZNF326, CLASP1, TOP2B, CREBZF, ZKSCAN1, MARCHF6, RFX7, IRF2BP2, NSD3, FBXO11, ATRX, GABBR1, SMAD4, NF1, CDKN1B, PNN, ZC3H13, AFF2, DLG4,
CHD3, TCERG1, RERE, PDS5B, KBTBD11, BRD10, STXBP5L, NUDT3, LUC7L2, PCNX4, YLPM1, ZC3H6, TNRC18, KLF12, PTBP2, CNTNAP4, PCGF3, UNC79, AKAP9, ARGLU1, CCDC14, PHF10, SIN3A, LDLRAD4, DMTF1,
KIT, KRAS, AFF3, PABPC1, PHF14, ZMYM4, KMT2E, SFPQ, CEP97, MEIS1, RSF1, NEGR1, KMT2A, ARID1B, ZRANB1, PLCB1, KIAA1958, SEZ6L, SYN1, NLGN3, TNKS, DACH1, PPIG, ARHGEF9, KDM5B,
RP11-437B10.1, TRIM24, SS18L1, SMARCC2, OTUD3, NONO, ARHGAP35, ADAM22, TAF1, KDM3A, ABI2, KMT5B, PHF3, UBE3A, DENND5B, HNRNPUL1, PCYT1B, SPIN1, ADAMTS10, TRIOBP, NR2C2, CASC3, ZNF638, ARK2C, VEGFA,
LMO1, ZMIZ1, SEC63, ATP8A1, SOCS7, PHF21A, HECTD4, MIB1, TENM4, ARID1A, AGO3, ARHGEF7, CHD6, AUTS2, CASD1, FBXO3, ADGRA3, GAB1, GPT2, TMEM65, PUM2, BRWD3, PTPRN2, LSM14A, HAPSTR1,
RNF144A, KLF7, AMER2, KIF21B, ARHGAP21, SREK1, ZC3H11A, CSNK1E, MN1, TMOD2, PRKCI, QKI, USP47, RAB3C, DCX, PSIP1, NBEA, SCAPER, TTC3, FOXK1, SOX4, ROBO2, NR2F2, GATAD2B, TMTC2,
MAGI3, ZIC3, SCN3B, OBSCN, GOLGA6L9, ARMCX4, MSI2, ADGRL1, MTSS2, TP53BP1, KIAA1549, IRS2, MSL1, UBXN7, CLVS2, CSRNP3, ANKRD50, FER, PARD3B, TXNDC16, CHL1, USP34, KCTD15, RFTN2, CEP57,
FAM117B, MATR3, FYN, OGA, THSD7A, ASXL3, BICD1, MAP2, PCMTD2, STX1B, ZNF558, ADGRB3, ZNF521, GLRA2, TCF12, MTURN, R3HDM2, ZNF532, CCDC136, BSN, TIAL1, SMC5, SRGAP3, ZEB1, ERBB4,
RBM5, DDX6, ATCAY, SCHIP1, POU3F4, RFX3, ADCY1, TMEM178B, WIPF2, DLG5, SCN3A, GRIA4, C2orf72, SMC3, ADGRL3, SCD5, PCDHA4, MAP6, ERBIN, NFIA, EBF2, TSPAN18, UBE2R2, ELFN2, NCOA6,
POU3F2, NREP, DIPK2A, LRRC4C, KAT6A, CACNA2D1, PAK3, SOX11, DLG2, STXBP1, SPTBN1, CTNND2, ZNF711, CEP290, RUNX1T1, FNBP1L, GRIA3, CREBBP, WASF1, ZIC1, PPP1R9A, RP11-382A20.3, ERC1, CLASP2, FAT3,
KIAA1549L, DYNC2I1, CNTN1, NTRK2, TSPYL4, TRIM2, DCC, SOX9, EIF4G3, FZD3, TMEFF1, MAGI1, TMTC4, GRIK3, NOVA1, ADCYAP1R1, SDK1, PNMA2, ANK2, ARPP21, ST8SIA2, GRM5, PPP2R2B, PTPRZ1, LRATD1
